GO term: regulation of mRNA stability involved in response to oxidative stress
Species: Candida albicans SC5314
Database: Gene Ontology annotations
Description: A process of regulation of mRNA stability that is involved in a response to oxidative stress.
Identifier: GO:2000815
Parent terms: is a regulation of mRNA stability involved in response to stress; part of response to oxidative stress
Aspect: biological process
Evidence codes: IEA electronic annotation

Genes annotated directly (1):
- NAM7 (ATP-dependent RNA helicase): acts upstream of or within, IEA
